# autosomal recessive primary microcephaly

Organism: Xenopus tropicalis
Source: Alliance of Genome Resources disease annotations
Evidence codes: IEA electronic annotation

A primary microcephaly characterized by microcephaly present at birth, where the brain is small but has normal architecture, and nonprogressive mental retardation that has material basis in an autosomal recessive mutation.

Associated genes (6):
- aspm (abnormal spindle microtubule assembly): implicated via orthology, IEA based on ASPM (Hsa)
- knl1 (kinetochore scaffold 1): implicated via orthology, IEA based on KNL1 (Hsa)
- tcp10l2 (t-complex 10 like 2): implicated via orthology, IEA based on CPAP (Hsa)
- mcph1 (microcephalin 1): implicated via orthology, IEA based on MCPH1 (Hsa)
- wdr62 (WD repeat domain 62): implicated via orthology, IEA based on WDR62 (Hsa)
- dync1i2 (dynein, cytoplasmic 1, intermediate chain 2): implicated via orthology, IEA based on dync1i2a (Dre)

Further genes annotated to more specific terms (25):
- cdk5rap2 (CDK5 regulatory subunit associated protein 2)
- cep135 (centrosomal protein 135kDa)
- rrp7a (ribosomal RNA processing 7 homolog A)
- cdk4 (cyclin-dependent kinase 4)
- cenpe (centromere protein E)
- phc1 (polyhomeotic homolog 1)
- znf335 (zinc finger protein 335)
- ankle2 (ankyrin repeat and LEM domain containing 2)
- cdk6 (cyclin-dependent kinase 6)
- ncaph (non-SMC condensin I complex subunit H)
- bub1 (BUB1 mitotic checkpoint serine/threonine kinase)
- mfsd2a (major facilitator superfamily domain containing 2A)
- ncapd2 (non-SMC condensin I complex subunit D2)
- pdcd6ip (programmed cell death 6 interacting protein)
- sass6l (spindle assembly 6 like)
- sass6 (SAS-6 centriolar assembly protein)
- ncapd3 (non-SMC condensin II complex subunit D3)
- cep152 (centrosomal protein 152kDa)
- kif14 (kinesin family member 14)
- cit (citron rho-interacting serine/threonine kinase)
- stil (STIL, centriolar assembly protein)
- nup37 (nucleoporin 37kDa)
- mapkbp1 (mitogen-activated protein kinase binding protein 1)
- copb2 (COPI coat complex subunit beta 2)
- trappc14 (trafficking protein particle complex subunit 14)

Identifier: DOID:0070296
Synonyms: MCPH; microcephalia vera; microcephaly vera; primary hereditary microcephaly; true microcephaly
Parent terms: is a autosomal recessive disease; is a primary microcephaly
Child terms with annotated genes: primary autosomal recessive microcephaly 20 (1); primary autosomal recessive microcephaly 21 (1); primary autosomal recessive microcephaly 22 (1); primary autosomal recessive microcephaly 23 (1); primary autosomal recessive microcephaly 24 (1); primary autosomal recessive microcephaly 25 (1); primary autosomal recessive microcephaly 28 (1); primary autosomal recessive microcephaly 29 (1); primary autosomal recessive microcephaly 30 (1); primary autosomal recessive microcephaly 31 (1); primary autosomal recessive microcephaly 15 (1); primary autosomal recessive microcephaly 7 (1); primary autosomal recessive microcephaly 14 (2); primary autosomal recessive microcephaly 5 (1); primary autosomal recessive microcephaly 19 (1); primary autosomal recessive microcephaly 8 (1); primary autosomal recessive microcephaly 13 (1); primary autosomal recessive microcephaly 12 (1); primary autosomal recessive microcephaly 1 (1); primary autosomal recessive microcephaly 3 (1); primary autosomal recessive microcephaly 11 (1); primary autosomal recessive microcephaly 17 (1); primary autosomal recessive microcephaly 16 (1); primary autosomal recessive microcephaly 6 (1); primary autosomal recessive microcephaly 4 (1); primary autosomal recessive microcephaly 9 (1); primary autosomal recessive microcephaly 2 with or without cortical malformations (2); primary autosomal recessive microcephaly 10 (1)
